# NBQX

Organism: Homo sapiens
Source: DGIdb

Targets (15):
- APEX1 (apurinic/apyrimidinic endodeoxyribonuclease 1): DTC
- GRIN2B (glutamate ionotropic receptor NMDA type subunit 2B): TTD
- HPGD (15-hydroxyprostaglandin dehydrogenase): DTC
- GRIA4 (glutamate ionotropic receptor AMPA type subunit 4): inhibitor; GuideToPharmacology
- GRIA1 (glutamate ionotropic receptor AMPA type subunit 1): inhibitor; GuideToPharmacology, TTD
- RECQL (RecQ like helicase): DTC
- GRIA2 (glutamate ionotropic receptor AMPA type subunit 2): inhibitor; GuideToPharmacology
- POLK (DNA polymerase kappa): DTC
- GRIN2A (glutamate ionotropic receptor NMDA type subunit 2A): TTD
- GRIA3 (glutamate ionotropic receptor AMPA type subunit 3): inhibitor; GuideToPharmacology
- VDR (vitamin D receptor): DTC
- ARSA (arylsulfatase A): DTC
- MAPT (microtubule associated protein tau): DTC
- GRIN1 (glutamate ionotropic receptor NMDA type subunit 1): TTD
- GRIK1 (glutamate ionotropic receptor kainate type subunit 1): TTD
